GO Biological Process Annotations 2015
Organism: Homo sapiens
Source: Harmonizome

endomitotic cell cycle: CIB1, PLK3, UBA3
  A mitotic cell cycle in which chromosomes are replicated and sister chromatids separate, but spindle formation, nuclear membrane breakdown and nuclear division do not occur, resulting in an increased number of chromosomes in the cell. (Gene Ontology, GO_0007113)
regulation of lactation: CSN2, XBP1
  Any process that modulates the frequency, rate or extent of lactation. (Gene Ontology, GO_1903487)
cellular triglyceride homeostasis: C1QTNF3, DGAT2, FITM2, SIRT1, SLC25A27, XBP1
  Any process involved in the maintenance of an internal steady state of triglyceride within a cell or between a cell and its external environment. (Gene Ontology, GO_0035356)
regulation of endosome size: ALS2, RAB11A, RAB5A, SNF8
  Any process that modulates the volume of an endosome, a membrane-bounded organelle that carries materials newly ingested by endocytosis. (Gene Ontology, GO_0051036)
red, far-red light phototransduction: RHO
  The sequence of reactions within a cell required to convert absorbed photons from red or far-red light into a molecular signal; the red, far-red light range is defined as having a wavelength within the range 660-730 nm. (Gene Ontology, GO_0009585)
ferrous iron import: SLC11A2
  The directed movement of ferrous iron (Fe(II) or Fe2+) ions across a membrane into a cell or organelle. (Gene Ontology, GO_0070627)
renal water transport: AQP1, AQP2, AQP3, AQP4, HAS2, HYAL2
  The directed movement of water (H2O) by the kidney. (Gene Ontology, GO_0003097)
proximal/distal axis specification: FGF10, SIX3
  The establishment, maintenance and elaboration of the proximal/distal axis. The proximal/distal axis is defined by a line that runs from main body (proximal end) of an organism outward (distal end). (Gene Ontology, GO_0009946)
interleukin-1 beta biosynthetic process: CMA1
  The chemical reactions and pathways resulting in the formation of interleukin-1 beta. (Gene Ontology, GO_0050720)
regulation of glutamate secretion, neurotransmission: RAB3GAP1
  Any process that modulates the frequency, rate or extent of glutamate secretion, neurotransmission. (Gene Ontology, GO_1903294)
sensory perception of umami taste: CALHM1, GNAT1, GNAT3, ITPR3, TAS1R1, TAS1R3
  The series of events required to receive an umami taste stimulus, convert it to a molecular signal, and recognize and characterize the signal. Umami taste is the savory taste of meats and other foods that are rich in glutamates. This is a neurological process. (Gene Ontology, GO_0050917)
regulation of cd40 signaling pathway: SHARPIN, TNFAIP3, TREM2
  Any process that modulates the frequency, rate or extent of signaling via the CD40 signaling pathway. (Gene Ontology, GO_2000348)
protein sulfhydration: CTH
  The modification of a protein amino acid by the addition of sulfur. (Gene Ontology, GO_0044524)
semicircular canal fusion: FGF10
  Creation of the central hole of the semicircular canal by sealing the edges of the pouch that forms ruing the process of semicircular canal formation. (Gene Ontology, GO_0060879)
peptidyl-serine octanoylation: MBOAT4
  The octanoylation of peptidyl-serine to form peptidyl-O3-octanoyl-L-serine, typical of the protein ghrelin. (Gene Ontology, GO_0018191)
protein nucleotidylation: FICD, MOCS3
  The addition of a nucleotide to a protein amino acid. (Gene Ontology, GO_0018175)
glycine decarboxylation via glycine cleavage system: GCSH
  The chemical reactions and pathways resulting in the breakdown of glycine by oxidative cleavage to carbon dioxide, ammonia, and a methylene group, mediated by enzymes of the glycine cleavage complex. (Gene Ontology, GO_0019464)
progesterone biosynthetic process: ADM, CYP11A1, FSHB, LHB, STAR, STARD3
  The chemical reactions and pathways resulting in the formation of progesterone, a steroid hormone produced in the ovary which prepares and maintains the uterus for pregnancy. Also found in plants. (Gene Ontology, GO_0006701)
cellular response to dithiothreitol: CERS1
  Any process that results in a change in state or activity of a cell (in terms of movement, secretion, enzyme production, gene expression, etc.) as a result of a dithiothreitol stimulus. (Gene Ontology, GO_0072721)
cellular lipid biosynthetic process: AGPS, FAR1, FAR2, GNPAT, PEX7
  The chemical reactions and pathways resulting in the formation of lipids, as carried out by individual cells. (Gene Ontology, GO_0097384)
d-ribose catabolic process: NUDT5, RBKS
  The chemical reactions and pathways resulting in the breakdown of D-ribose (ribo-pentose). (Gene Ontology, GO_0019303)
ferric iron import into cell: STEAP1, STEAP1B, STEAP2, STEAP3, STEAP4
  The directed movement of ferric iron (Fe(III) or Fe3+) ions from outside of a cell into the cytoplasmic compartment. This may occur via transport across the plasma membrane or via endocytosis. (Gene Ontology, GO_0097461)
mirna catabolic process: DIS3L2, LIN28A, LIN28B, TUT4
  The chemical reactions and pathways resulting in the breakdown of miRNA, microRNA, a class of single-stranded RNA molecules of about 21-23 nucleotides in length, which regulates gene expression. (Gene Ontology, GO_0010587)
otolith mineralization: ATP2B2
  The precipitation of specific crystal forms of calcium carbonate with extracellular matrix proteins in the otolith organs of the vertebrate inner ear. (Gene Ontology, GO_0045299)
cytokine secretion involved in immune response: NOD2, TLR2, TREM1
  The regulated release of cytokines from a cell that contributes to an immune response. (Gene Ontology, GO_0002374)
protein catabolic process in the vacuole: CPA2
  The chemical reactions and pathways resulting in the breakdown of a protein in the vacuole, usually by the action of vacuolar proteases. (Gene Ontology, GO_0007039)
regulation of lymphocyte anergy: CBLB, CD3E, CD86, CLC, FOXP3, ITCH
  Any process that modulates the frequency, rate, or extent of lymphocyte anergy. (Gene Ontology, GO_0002911)
imp salvage: AMPD1, AMPD2, AMPD3, HPRT1, PRTFDC1
  Any process which produces inosine monophosphate from derivatives of it, without de novo synthesis. (Gene Ontology, GO_0032264)
protein adenylylation: FICD, MOCS3
  The addition of an adenylyl group (adenosine 5'-monophosphate; AMP) to a protein amino acid. (Gene Ontology, GO_0018117)
negative regulation of collateral sprouting: DCC, FGF13, SPART, SPP1, ULK1, ULK2
  Any process that stops, prevents, or reduces the frequency, rate or extent of collateral sprouting. (Gene Ontology, GO_0048671)
